longevity
Homo sapiens, Harmonizome dataset GeneRIF Biological Term Annotations

The length of time of an organism's life. (Experimental Factor Ontology, EFO_0004300)

Set type: biological term
Association: gene-biological term associations from literature-supported statements describing functions of genes
Measurement: association by literature curation

Genes (108):
- ACE (angiotensin I converting enzyme)
- ADA (adenosine deaminase)
- ADARB2 (adenosine deaminase RNA specific B2 (inactive))
- ADIPOQ (adiponectin, C1Q and collagen domain containing)
- ALDH2 (aldehyde dehydrogenase 2 family member)
- APOA4 (apolipoprotein A4)
- APOB (apolipoprotein B)
- APOC3 (apolipoprotein C3)
- APOE (apolipoprotein E)
- APP (amyloid beta precursor protein)
- ASF1A (anti-silencing function 1A histone chaperone)
- ATG12 (autophagy related 12)
- ATG5 (autophagy related 5)
- ATM (ATM serine/threonine kinase)
- BCL2L1 (BCL2 like 1)
- CAMK4 (calcium/calmodulin dependent protein kinase IV)
- CCR5 (C-C motif chemokine receptor 5)
- CDKN1A (cyclin dependent kinase inhibitor 1A)
- CETP (cholesteryl ester transfer protein)
- CFLAR (CASP8 and FADD like apoptosis regulator)
- CHIT1 (chitinase 1)
- CLEC4M (C-type lectin domain family 4 member M)
- CNDP1 (carnosine dipeptidase 1)
- CRP (C-reactive protein)
- CTLA4 (cytotoxic T-lymphocyte associated protein 4)
- CYP19A1 (cytochrome P450 family 19 subfamily A member 1)
- CYP2C18 (cytochrome P450 family 2 subfamily C member 18)
- CYP2C19 (cytochrome P450 family 2 subfamily C member 19)
- CYP2C8 (cytochrome P450 family 2 subfamily C member 8)
- CYP2C9 (cytochrome P450 family 2 subfamily C member 9)
- DRD4 (dopamine receptor D4)
- EGFR (epidermal growth factor receptor)
- ELN (elastin)
- ESR1 (estrogen receptor 1)
- FAS (Fas cell surface death receptor)
- FASLG (Fas ligand)
- FOXO1 (forkhead box O1)
- FOXO3 (forkhead box O3)
- FOXO4 (forkhead box O4)
- FOXO6 (forkhead box O6)
- GHRHR (growth hormone releasing hormone receptor)
- GNB3 (G protein subunit beta 3)
- GPX1 (glutathione peroxidase 1)
- GSTZ1 (glutathione S-transferase zeta 1)
- HFE (homeostatic iron regulator)
- HLA-DQB1 (major histocompatibility complex, class II, DQ beta 1)
- HLA-DRB1 (major histocompatibility complex, class II, DR beta 1)
- HNRNPLL (heterogeneous nuclear ribonucleoprotein L like)
- HSPA1A (heat shock protein family A (Hsp70) member 1A)
- IGF1 (insulin like growth factor 1)
- IGF1R (insulin like growth factor 1 receptor)
- IL10 (interleukin 10)
- IL22 (interleukin 22)
- IL6 (interleukin 6)
- IRS2 (insulin receptor substrate 2)
- IRS4 (insulin receptor substrate 4)
- ITGB3 (integrin subunit beta 3)
- KL (klotho)
- LEP (leptin)
- LPA (lipoprotein(a))
- LYN (LYN proto-oncogene, Src family tyrosine kinase)
- MAP1LC3B (microtubule associated protein 1 light chain 3 beta)
- MAP3K7 (mitogen-activated protein kinase kinase kinase 7)
- MEFV (MEFV innate immunity regulator, pyrin)
- MLH1 (mutL homolog 1)
- MRE11 (MRE11 double strand break repair nuclease)
- MSTN (myostatin)
- MT-CYB (mitochondrially encoded cytochrome b)
- MT1A (metallothionein 1A)
- MT2A (metallothionein 2A)
- MTHFR (methylenetetrahydrofolate reductase)
- MTOR (mechanistic target of rapamycin kinase)
- MTR (5-methyltetrahydrofolate-homocysteine methyltransferase)
- MTTP (microsomal triglyceride transfer protein)
- NAMPT (nicotinamide phosphoribosyltransferase)
- NFKB1 (nuclear factor kappa B subunit 1)
- NOS1 (nitric oxide synthase 1)
- NOS2 (nitric oxide synthase 2)
- NOS3 (nitric oxide synthase 3)
- PAX4 (paired box 4)
- PCSK1 (proprotein convertase subtilisin/kexin type 1)
- PON1 (paraoxonase 1)
- PPARGC1A (PPARG coactivator 1 alpha)
- PTPN6 (protein tyrosine phosphatase non-receptor type 6)
- REST (RE1 silencing transcription factor)
- SHC1 (SHC adaptor protein 1)
- SIGLEC9 (sialic acid binding Ig like lectin 9)
- SIRT1 (sirtuin 1)
- SIRT2 (sirtuin 2)
- SIRT3 (sirtuin 3)
- SLC6A4 (solute carrier family 6 member 4)
- SOD1 (superoxide dismutase 1)
- SOD2 (superoxide dismutase 2)
- SOD3 (superoxide dismutase 3)
- TERC (telomerase RNA component)
- TERT (telomerase reverse transcriptase)
- TGFB1 (transforming growth factor beta 1)
- TLR4 (toll like receptor 4)
- TNF (tumor necrosis factor)
- TP53 (tumor protein p53)
- TRPA1 (transient receptor potential cation channel subfamily A member 1)
- UCP1 (uncoupling protein 1)
- UCP2 (uncoupling protein 2)
- VDR (vitamin D receptor)
- XIAP (X-linked inhibitor of apoptosis)
- XPC (XPC complex subunit, DNA damage recognition and repair factor)
- XRCC6 (X-ray repair cross complementing 6)
- YTHDF2 (YTH N6-methyladenosine RNA binding protein F2)
